Gene list: PMC3209293__F6
Species: Homo sapiens
Database: Harmonizome dataset PFOCR Pathway Figure Associations 2024
Description: IA30-infected pigs fail to induce immune response genes associated with pattern recognition of viruses and cytokine and immune cell responses in the lung (Pathway Figure Optical Character Recognition, )
Study: PMC3209293
Link: https://pfocr.wikipathways.org/figures/PMC3209293__F6.html
Set type: pathway
Association: protein-pathway associations extracted from figures in published literature
Measurement: association by literature curation

Genes (24):
BLNK, BTK, CCR1, CD40, CXCL10, FCER1G, GBP2, ICAM1, IFIH1, IFNB1, IGF1R, IRF7, JAK3, KLRK1, LCP2, MYD88, PIK3AP1, PSME1, PSME2, SYK, TLR8, TNF, TNFSF13B, TYROBP
